Organism: Homo sapiens
Source: Enrichr library Elsevier Pathway Collection
Set type: genes taking part in a curated pathway
Resource: http://www.transgene.ru/disease-pathways/

Genes (19):
- GNAS (GNAS complex locus)
- IAPP (islet amyloid polypeptide)
- STAT3 (signal transducer and activator of transcription 3)
- GLP1R (glucagon like peptide 1 receptor)
- NEUROD1 (neuronal differentiation 1)
- IRS2 (insulin receptor substrate 2)
- JAK2 (Janus kinase 2)
- IGF1 (insulin like growth factor 1)
- IGF1R (insulin like growth factor 1 receptor)
- LEPR (leptin receptor)
- SH2B1 (SH2B adaptor protein 1)
- PDPK1 (3-phosphoinositide dependent protein kinase 1)
- AKT1 (AKT serine/threonine kinase 1)
- ISL1 (ISL LIM homeobox 1)
- SH2B2 (SH2B adaptor protein 2)
- INSR (insulin receptor)
- PDE3B (phosphodiesterase 3B)
- INS (insulin)
- LEP (leptin)

Gene list: Leptin in Insulin Synthesis and Secretion
